FAM196A
Homo sapiens, miEAA, NPInter mature

microRNAs (7):
- hsa-miR-143-3p
- hsa-miR-4252
- hsa-miR-501-3p
- hsa-miR-518c-3p
- hsa-miR-574-3p
- hsa-miR-576-3p
- hsa-miR-96-3p
